Organism: Caenorhabditis elegans
Source: WormEnrichr library Phenotypes WormBase 2018
Set type: genes associated with a phenotype

Genes (38):
atad-3 baf-1 cdc-5L cin-4 cyb-3 dut-1 F33D11.10 ima-2 imb-1 K08E5.4 let-92 lig-1 lmn-1 lpin-1 mcm-5 mcm-6 mcm-7 mel-28 mfap-1 mix-1 npp-19 npp-8 npp-9 paa-1 pcn-1
pold-1 ran-1 ran-2 ran-3 rfc-1 rnr-1 rnr-2 rpa-1 sds-22 syx-4 tag-342 top-2 vrk-1

Gene set: nuclear envelope assembly variant early emb WBPhenotype:0001139
